GO term: 3'-5' RNA helicase activity
Species: Xenopus tropicalis
Database: Gene Ontology annotations
Description: Unwinding of an RNA helix in the 3' to 5' direction, driven by ATP hydrolysis.
Identifier: GO:0034458
Synonyms: 3' to 5' RNA helicase activity; ATP-dependent 3' to 5' RNA helicase activity; ATP-dependent 3'-5' RNA helicase activity
Parent terms: is a RNA helicase activity
Aspect: molecular function
Evidence codes: IBA biological aspect of ancestor; IEA electronic annotation

Genes annotated directly (3):
- dhx38 (DEAH-box helicase 38): enables, IBA
- dhx40 (DEAH-box helicase 40): enables, IBA
- ythdc2 (YTH N6-methyladenosine RNA binding protein C2): enables, IEA
